microRNA set: Tet1
Species: Mus musculus
Database: miEAA, miRTarBase mature

microRNAs (13):
- mmu-miR-1971
- mmu-miR-3064-5p
- mmu-miR-1896
- mmu-miR-3085-3p
- mmu-miR-150-5p
- mmu-miR-3970
- mmu-miR-1981-5p
- mmu-miR-672-5p
- mmu-miR-29a-3p
- mmu-miR-129-2-3p
- mmu-miR-129-1-3p
- mmu-miR-350-3p
- mmu-miR-5127
